Organism: Caenorhabditis elegans
Source: Alliance of Genome Resources curated wild-type expression

Genes expressed here (1):
- unc-53 (Adapter protein unc-53;Calponin-homology (CH) domain-containing protein): (Nematoda Life Stage, in situ reporter) PMID:12091307

Structure: M.vlpaappa
Uterine muscle 1, of lineage M.vlpaappa.
Identifier: WBbt:0004881
Parent terms: is a um1
